TYK2 (tyrosine kinase 2)
Homo sapiens, KEA3, PIPs library

Content: binding partners predicted by PIPs

Interacting proteins (220):
ABL1, ABL2, ACTB, ACTG1, AGTR1, AKT3, AQP2, ARHGDIB, ASB8, BCAR1, BCR, BFAR, BLNK, BTK, CAPN12, CASP3, CASP7, CASP9, CBL, CBLB, CBLC, CD19, CD22, CD36, CD48,
CD79A, CD79B, CDC42, CDC42EP1, CDK1, CDK2, CLEC18C, CREBBP, CRK, CRKL, CSF1R, CSF2RB, CSK, CTLA4, CXCR4, DAPP1, DHX16, DNM2, DNM3, DOCK2, DOK1, DOK3, EGFR, EPHB3, EPOR,
EPRS1, EVL, FCER1G, FCGR2A, FCGR2B, FGR, FLT1, FLT3, FNBP1, FXYD5, FYN, GAB1, GAK, GHR, GIT2, GRAP, GRAP2, GRB2, GRB7, GRIA3, GTF2B, GUCA1C, HCK, HCLS1, HGS,
HLA-A, HLA-B, HLA-C, HLA-F, HNRNPK, IFNAR1, IGF1R, IGHE, IKBKB, IL10RB, IL2RB, IL4R, IL6ST, INSL3, INSR, IREB2, IRS1, IRS4, ITGAE, ITGB4, ITK, JAK1, JAK2, KDR, KHDRBS1,
KIT, KLK3, LAT, LATS1, LCK, LCP1, LCP2, LTA4H, LYN, MAP3K8, MAP4K1, MAPK1, MAPK3, MATK, MTMR1, MTMR6, NASP, NCK1, NCK2, NEDD9, NEK3, NFATC3, NMT1, NPR3, NRBP1,
PABPN1, PARD6A, PASK, PDE8B, PDGFRA, PDGFRB, PECAM1, PIK3CD, PIK3CG, PIK3R2, PLAUR, PLCG1, PLEK, PPP1R12A, PPP1R8, PRKAA1, PRKCE, PRKCQ, PRKDC, PRKX, PRLR, PRP4K, PSMA2, PSMA3, PSMA4,
PSMA5, PSMA6, PTK2B, PTPN11, PTPN2, PTPN6, PTPN7, PTPRC, RAC1, RAF1, RANBP1, RANGAP1, RASA1, RHOA, RHOG, RIN1, RIN3, RPA2, RPS3, RPS6KA6, SH2B3, SH2D2A, SH3BP2, SHC1, SHC2,
SIRT1, SKAP2, SLA, SLA2, SLC4A1, SNAP23, SNCA, SNX17, SOCS1, SOCS3, SRC, SREBF2, SRSF2, STAG2, STAT1, STAT2, STAT3, STAT5A, STAT5B, STAT6, STOM, STUB1, SYK, TAOK3, TEC,
TEK, TESK1, TGFB1, TNKS2, TRPV4, TTN, TUBA4A, TUBB2A, TXK, TXN, TYRO3, UBAP2L, VAV1, WAS, WIPF1, XRCC6, YWHAZ, ZAP70, ZNF217, ZYX
